Organism: Homo sapiens
Source: Enrichr library lncHUB lncRNA Co-Expression
Set type: genes whose expression correlates most with the named gene across public RNA-seq samples
Resource: https://amp.pharm.mssm.edu/lnchub/

Genes (100):
- KLRC2 (killer cell lectin like receptor C2)
- GRID2 (glutamate ionotropic receptor delta type subunit 2)
- APBA2 (amyloid beta precursor protein binding family A member 2)
- SOX8 (SRY-box transcription factor 8)
- GRIK4 (glutamate ionotropic receptor kainate type subunit 4)
- CDH10 (cadherin 10)
- HEY1 (hes related family bHLH transcription factor with YRPW motif 1)
- OLIG1 (oligodendrocyte transcription factor 1)
- BCAN (brevican)
- BAALC (BAALC binder of MAP3K1 and KLF4)
- NLGN2 (neuroligin 2)
- GPM6B (glycoprotein M6B)
- ATAT1 (alpha tubulin acetyltransferase 1)
- GFAP (glial fibrillary acidic protein)
- PCDHGB1 (protocadherin gamma subfamily B, 1)
- CTNND2 (catenin delta 2)
- KLRC3 (killer cell lectin like receptor C3)
- NOVA1 (NOVA alternative splicing regulator 1)
- FXYD6 (FXYD domain containing ion transport regulator 6)
- NKAIN4 (sodium/potassium transporting ATPase interacting 4)
- TUBA1A (tubulin alpha 1a)
- PTPRZ1 (protein tyrosine phosphatase receptor type Z1)
- PCDHGC5 (protocadherin gamma subfamily C, 5)
- GDAP1L1 (ganglioside induced differentiation associated protein 1 like 1)
- PCDHGA2 (protocadherin gamma subfamily A, 2)
- SCRG1 (stimulator of chondrogenesis 1)
- FAM181B (family with sequence similarity 181 member B)
- SLC35F1 (solute carrier family 35 member F1)
- NCAM1 (neural cell adhesion molecule 1)
- TCF12 (transcription factor 12)
- LHFPL3 (LHFPL tetraspan subfamily member 3)
- SCD5 (stearoyl-CoA desaturase 5)
- IQCJ-SCHIP1 (IQCJ-SCHIP1 readthrough)
- PCDHGB3 (protocadherin gamma subfamily B, 3)
- CASTOR3P (CASTOR family member 3, pseudogene)
- PCDHGA7 (protocadherin gamma subfamily A, 7)
- CRYGA (crystallin gamma A)
- SNTG1 (syntrophin gamma 1)
- PCDHGA3 (protocadherin gamma subfamily A, 3)
- PCDHGB7 (protocadherin gamma subfamily B, 7)
- C2orf80 (chromosome 2 open reading frame 80)
- SYT11 (synaptotagmin 11)
- KCND2 (potassium voltage-gated channel subfamily D member 2)
- NIM1K (NIM1 serine/threonine protein kinase)
- CSPG5 (chondroitin sulfate proteoglycan 5)
- NLGN3 (neuroligin 3)
- APC2 (APC regulator of Wnt signaling pathway 2)
- PCDHGA8 (protocadherin gamma subfamily A, 8)
- MIR9-1HG (MIR9-1 host gene)
- PCDH15 (protocadherin related 15)
- PCDHGA10 (protocadherin gamma subfamily A, 10)
- DPF1 (double PHD fingers 1)
- ILDR2 (immunoglobulin like domain containing receptor 2)
- POU3F2 (POU class 3 homeobox 2)
- PCDHGC4 (protocadherin gamma subfamily C, 4)
- CACNG7 (calcium voltage-gated channel auxiliary subunit gamma 7)
- DSCAM (DS cell adhesion molecule)
- PCDHGA1 (protocadherin gamma subfamily A, 1)
- TRIM9 (tripartite motif containing 9)
- FAM131B (family with sequence similarity 131 member B)
- CRMP1 (collapsin response mediator protein 1)
- PCDHGB6 (protocadherin gamma subfamily B, 6)
- PCDHGA5 (protocadherin gamma subfamily A, 5)
- SRI (sorcin)
- RAP2A (RAP2A, member of RAS oncogene family)
- TUBB2B (tubulin beta 2B class IIb)
- TTYH1 (tweety family member 1)
- GPM6A (glycoprotein M6A)
- SCHIP1 (schwannomin interacting protein 1)
- GRIA3 (glutamate ionotropic receptor AMPA type subunit 3)
- MARCKS (myristoylated alanine rich protein kinase C substrate)
- PCDHGB4 (protocadherin gamma subfamily B, 4)
- ADGRL3 (adhesion G protein-coupled receptor L3)
- QKI (QKI, KH domain containing RNA binding)
- PCDHGA9 (protocadherin gamma subfamily A, 9)
- ASIC1 (acid sensing ion channel subunit 1)
- SALL3 (spalt like transcription factor 3)
- PCDHGA11 (protocadherin gamma subfamily A, 11)
- RFTN2 (raftlin family member 2)
- PURG (purine rich element binding protein G)
- PCDHGC3 (protocadherin gamma subfamily C, 3)
- PCDHGA12 (protocadherin gamma subfamily A, 12)
- PCDHGB2 (protocadherin gamma subfamily B, 2)
- PCDHGA4 (protocadherin gamma subfamily A, 4)
- FEZ1 (fasciculation and elongation protein zeta 1)
- PLPPR1 (phospholipid phosphatase related 1)
- MAP2 (microtubule associated protein 2)
- DCLK2 (doublecortin like kinase 2)
- RND2 (Rho family GTPase 2)
- LRRTM3 (leucine rich repeat transmembrane neuronal 3)
- MKRN3 (makorin ring finger protein 3)
- CADM4 (cell adhesion molecule 4)
- PCDHGA6 (protocadherin gamma subfamily A, 6)
- SHD (Src homology 2 domain containing transforming protein D)
- PRTFDC1 (phosphoribosyl transferase domain containing 1)
- CLIP2 (CAP-Gly domain containing linker protein 2)
- FSD1 (fibronectin type III and SPRY domain containing 1)
- PCDHGB5 (protocadherin gamma subfamily B, 5)
- OLIG2 (oligodendrocyte transcription factor 2)
- CRB1 (crumbs cell polarity complex component 1)

Set: LINC02588
